# Aplip1 (APPL-interacting protein 1)

Organism: Drosophila melanogaster
Source: TransmiR v3, ChIP-seq

Level 1: binding at a predicted promoter (70):
dme-mir-1003 dme-mir-1005 dme-mir-1007 dme-mir-1012 dme-mir-1013 dme-mir-1016 dme-mir-10404 dme-mir-11 dme-mir-11182 dme-mir-12 dme-mir-13b-2 dme-mir-190 dme-mir-2489 dme-mir-2492 dme-mir-2493 dme-mir-2494 dme-mir-2495 dme-mir-2497 dme-mir-2498 dme-mir-2501 dme-mir-2535b dme-mir-281-1 dme-mir-281-2 dme-mir-283 dme-mir-2a-1
dme-mir-2a-2 dme-mir-2b-2 dme-mir-304 dme-mir-306 dme-mir-310 dme-mir-311 dme-mir-312 dme-mir-313 dme-mir-318 dme-mir-31a dme-mir-33 dme-mir-3641 dme-mir-3644 dme-mir-3645 dme-mir-4909 dme-mir-4910 dme-mir-4911 dme-mir-4912 dme-mir-4913 dme-mir-4918 dme-mir-4948 dme-mir-4953 dme-mir-4969 dme-mir-4970 dme-mir-4980
dme-mir-4987 dme-mir-7 dme-mir-79 dme-mir-92a dme-mir-92b dme-mir-9370 dme-mir-9375 dme-mir-9377 dme-mir-9380 dme-mir-9384 dme-mir-967 dme-mir-980 dme-mir-991 dme-mir-992 dme-mir-994 dme-mir-995 dme-mir-998 dme-mir-999 dme-mir-9b dme-mir-9c
